Relations of Homo sapiens GKAP1 in MSigDB transcription factor motif sets, through Pathway Commons

GKAP1 has its expression controlled by MAZ.